Organism: Homo sapiens
Source: miEAA, GO Annotations indirect mature

microRNAs (262):
hsa-miR-3150b-3p, hsa-miR-4306, hsa-miR-6721-5p, hsa-miR-1249-5p, hsa-miR-4493, hsa-miR-526b-5p, hsa-miR-3909, hsa-miR-4295, hsa-miR-5088-3p, hsa-miR-6827-5p, hsa-miR-105-5p, hsa-miR-4747-5p, hsa-miR-1273h-5p, hsa-miR-130a-3p, hsa-miR-6885-3p, hsa-miR-7106-5p, hsa-miR-6883-5p, hsa-miR-5197-5p, hsa-miR-1304-3p, hsa-miR-3137, hsa-miR-1587, hsa-miR-576-5p, hsa-miR-6886-3p, hsa-miR-6799-5p, hsa-miR-1910-3p,
hsa-miR-608, hsa-miR-149-3p, hsa-miR-5582-5p, hsa-miR-4660, hsa-miR-8485, hsa-miR-4688, hsa-miR-6515-3p, hsa-miR-1825, hsa-miR-423-5p, hsa-miR-4644, hsa-miR-6754-5p, hsa-miR-6873-5p, hsa-miR-4284, hsa-miR-544a, hsa-miR-5196-5p, hsa-miR-6853-5p, hsa-miR-125a-3p, hsa-miR-4768-5p, hsa-miR-148b-5p, hsa-miR-6743-5p, hsa-miR-5047, hsa-miR-4795-3p, hsa-miR-6766-5p, hsa-miR-4524a-5p, hsa-miR-4447,
hsa-miR-3666, hsa-miR-4764-5p, hsa-miR-6833-3p, hsa-miR-26b-5p, hsa-miR-1236-3p, hsa-miR-129-1-3p, hsa-miR-6785-5p, hsa-miR-4684-3p, hsa-miR-4477a, hsa-miR-10b-5p, hsa-miR-362-3p, hsa-miR-4719, hsa-miR-4762-3p, hsa-miR-1275, hsa-miR-4279, hsa-miR-4674, hsa-miR-5681a, hsa-miR-4665-5p, hsa-miR-5580-5p, hsa-miR-760, hsa-miR-5681b, hsa-miR-6738-3p, hsa-miR-125b-2-3p, hsa-miR-3686, hsa-miR-15b-5p,
hsa-miR-4772-3p, hsa-miR-5695, hsa-miR-96-5p, hsa-miR-4745-5p, hsa-miR-6797-5p, hsa-miR-6779-5p, hsa-miR-301b-3p, hsa-miR-8085, hsa-miR-1914-3p, hsa-miR-6809-3p, hsa-miR-92a-2-5p, hsa-miR-6890-3p, hsa-miR-421, hsa-miR-892c-5p, hsa-miR-6726-5p, hsa-miR-210-3p, hsa-miR-301a-3p, hsa-miR-6511a-5p, hsa-miR-5193, hsa-miR-642b-5p, hsa-miR-650, hsa-miR-4695-3p, hsa-miR-3689c, hsa-miR-7159-5p, hsa-miR-2276-3p,
hsa-miR-5698, hsa-miR-3714, hsa-miR-1296-3p, hsa-miR-5194, hsa-miR-4768-3p, hsa-miR-1248, hsa-miR-4438, hsa-miR-502-3p, hsa-miR-503-5p, hsa-miR-192-5p, hsa-miR-4525, hsa-miR-149-5p, hsa-miR-4314, hsa-miR-4643, hsa-miR-4789-3p, hsa-miR-6751-3p, hsa-miR-6780a-5p, hsa-miR-6832-3p, hsa-miR-30b-3p, hsa-miR-16-5p, hsa-miR-6856-3p, hsa-miR-4659b-3p, hsa-miR-5584-5p, hsa-miR-513b-5p, hsa-miR-4659a-3p,
hsa-miR-616-3p, hsa-miR-4779, hsa-miR-7111-5p, hsa-miR-20a-3p, hsa-miR-4289, hsa-miR-15a-5p, hsa-miR-3612, hsa-miR-182-5p, hsa-miR-126-5p, hsa-miR-152-3p, hsa-miR-185-5p, hsa-miR-148a-3p, hsa-miR-424-5p, hsa-miR-204-5p, hsa-miR-6838-5p, hsa-miR-7156-3p, hsa-miR-676-5p, hsa-miR-7151-3p, hsa-miR-4433a-3p, hsa-miR-4635, hsa-let-7a-5p, hsa-miR-505-3p, hsa-miR-129-2-3p, hsa-miR-4784, hsa-miR-6770-5p,
hsa-miR-4277, hsa-miR-6738-5p, hsa-miR-501-3p, hsa-miR-5003-5p, hsa-miR-1225-5p, hsa-miR-4472, hsa-miR-3689a-3p, hsa-miR-615-3p, hsa-miR-6774-5p, hsa-miR-6870-5p, hsa-miR-578, hsa-miR-1252-3p, hsa-miR-4433b-3p, hsa-miR-7-5p, hsa-miR-4753-5p, hsa-miR-496, hsa-miR-3140-3p, hsa-miR-5006-3p, hsa-miR-4303, hsa-miR-5010-5p, hsa-miR-627-3p, hsa-miR-377-5p, hsa-miR-4698, hsa-miR-6750-3p, hsa-miR-3184-5p,
hsa-miR-195-5p, hsa-miR-4441, hsa-miR-4694-3p, hsa-miR-497-5p, hsa-miR-21-5p, hsa-miR-6874-3p, hsa-miR-3145-5p, hsa-miR-7853-5p, hsa-miR-506-5p, hsa-miR-4755-5p, hsa-miR-130b-3p, hsa-miR-1305, hsa-miR-3151-5p, hsa-miR-6871-5p, hsa-miR-3620-5p, hsa-miR-1301-3p, hsa-miR-3614-3p, hsa-miR-4481, hsa-miR-4470, hsa-miR-646, hsa-miR-5591-5p, hsa-miR-4638-5p, hsa-miR-329-3p, hsa-miR-4276, hsa-miR-4722-5p,
hsa-miR-4524b-5p, hsa-miR-6795-5p, hsa-miR-767-5p, hsa-miR-584-3p, hsa-miR-4651, hsa-miR-4728-5p, hsa-miR-1271-5p, hsa-miR-5589-3p, hsa-miR-6741-3p, hsa-miR-3941, hsa-miR-4753-3p, hsa-miR-335-5p, hsa-miR-920, hsa-miR-6822-5p, hsa-miR-4723-5p, hsa-miR-211-5p, hsa-miR-4778-3p, hsa-miR-135b-3p, hsa-miR-328-5p, hsa-miR-665, hsa-miR-6734-5p, hsa-miR-4708-3p, hsa-miR-6503-3p, hsa-miR-6090, hsa-miR-423-3p,
hsa-miR-6809-5p, hsa-miR-9500, hsa-miR-215-5p, hsa-miR-454-3p, hsa-miR-4300, hsa-miR-3119, hsa-miR-27a-5p, hsa-miR-6760-5p, hsa-miR-623, hsa-miR-6750-5p, hsa-miR-4457, hsa-miR-603, hsa-miR-5093, hsa-miR-6821-5p, hsa-miR-6887-5p, hsa-miR-3689b-3p, hsa-miR-552-3p, hsa-miR-20b-3p, hsa-miR-1228-5p, hsa-miR-6825-5p, hsa-miR-6783-5p, hsa-miR-3191-3p, hsa-miR-129-5p, hsa-miR-4524a-3p, hsa-miR-1199-5p,
hsa-miR-4696, hsa-miR-625-5p, hsa-miR-6731-5p, hsa-miR-4270, hsa-miR-486-3p, hsa-miR-148b-3p, hsa-miR-4710, hsa-miR-1306-5p, hsa-let-7c-5p, hsa-miR-1307-3p, hsa-miR-6756-5p, hsa-miR-10a-5p

microRNA set: regulation of postsynaptic neurotransmitter receptor activity (GO:0098962)
